Organism: Homo sapiens
Source: Harmonizome dataset GeneRIF Biological Term Annotations
Set type: biological term
Association: gene-biological term associations from literature-supported statements describing functions of genes
Measurement: association by literature curation

Genes (8):
- ATM (ATM serine/threonine kinase)
- CASP2 (caspase 2)
- CRADD (CARD and death domain containing adaptor protein)
- HSP90AA1 (heat shock protein 90 alpha family class A member 1)
- NFKB1 (nuclear factor kappa B subunit 1)
- NUCLEOLIN (nucleolin multifunctional protein)
- PIDD1 (p53-induced death domain protein 1)
- TP53 (tumor protein p53)

Gene list: pidd
